Disease: auditory system disease
Species: Mus musculus
Database: Rat Genome Database disease ontology annotations
Description: A sensory system disease that is characterized by auditory dysfunction located in the auditory system.
Identifier: DOID:2742
Synonyms: ear and mastoid disease; ear disease; ear diseases; otological disease; otological diseases; otologic disease
Parent terms: is a sensory system disease; is a Otorhinolaryngologic Diseases
Child terms with annotated genes: tarsal-carpal coalition syndrome (1); tympanosclerosis (3); retrocochlear disease (54); inner ear disease (722); external ear disease (1); middle ear disease (145); Auriculocondylar Syndrome (4); Preauricular Tag, Isolated, Autosomal Dominant, 1 (24); Question Mark Ears, Isolated (1); Congenital Microtia (63); Primrose Syndrome (2); Hearing Disorders (952); Tympanic Membrane Perforation (5); Neuromuscular Oculoauditory Syndrome (2); Otitis (139); OTOFACIAL NEURODEVELOPMENTAL SYNDROME (1)
Further genes annotated only to more specific terms: 1174
Evidence codes: IAGP association of genotype and phenotype; ISO sequence orthology

Genes annotated directly (2):
- Fscn2 (fascin actin-bundling protein 2): IAGP from MouseDO
- Slc26a2 (solute carrier family 26 (sulfate transporter), member 2): ISO from CTD PMID:18925670
